# regulation of myosin-light-chain-phosphatase activity (GO:0035507)

Organism: Homo sapiens
Source: miEAA, GO Annotations indirect mature

microRNAs (42):
- hsa-miR-518e-5p
- hsa-miR-526a-5p
- hsa-miR-1-3p
- hsa-miR-519c-5p
- hsa-miR-215-5p
- hsa-miR-30c-5p
- hsa-miR-10a-5p
- hsa-miR-448
- hsa-miR-523-5p
- hsa-miR-1207-5p
- hsa-miR-520c-5p
- hsa-miR-30b-5p
- hsa-miR-93-5p
- hsa-miR-4777-5p
- hsa-miR-4736
- hsa-miR-519a-5p
- hsa-miR-770-5p
- hsa-miR-519b-5p
- hsa-miR-1271-5p
- hsa-miR-556-3p
- hsa-miR-3662
- hsa-miR-518d-5p
- hsa-miR-211-5p
- hsa-miR-192-5p
- hsa-miR-7150
- hsa-miR-522-5p
- hsa-miR-3616-3p
- hsa-miR-1179
- hsa-miR-26a-5p
- hsa-miR-30a-5p
- hsa-miR-186-5p
- hsa-miR-182-5p
- hsa-miR-4763-3p
- hsa-miR-30d-5p
- hsa-miR-30e-5p
- hsa-miR-4761-3p
- hsa-miR-93-3p
- hsa-miR-5007-3p
- hsa-miR-96-5p
- hsa-miR-518f-5p
- hsa-miR-4645-3p
- hsa-miR-5700
